protein-lipid complex
Homo sapiens, Gene Ontology annotations

A macromolecular complex containing separate protein and lipid molecules. Separate in this context means not covalently bound to each other.

Identifier: GO:0032994
Parent terms: is a protein-containing complex
Child terms with annotated genes: lipid tube (1); lipoprotein particle (24)
Aspect: cellular component
Evidence codes: IDA direct assay

Genes annotated directly (2):
- DBI (diazepam binding inhibitor, acyl-CoA binding protein): part of, IDA PMID:21079819
- PEX3 (peroxisomal biogenesis factor 3): part of, IDA PMID:19715730

Further genes annotated to more specific terms (25):
- PCYOX1 (prenylcysteine oxidase 1)
- APOH (apolipoprotein H)
- SELENOS (selenoprotein S)
- APOA1 (apolipoprotein A1)
- APOC3 (apolipoprotein C3)
- HPR (haptoglobin-related protein)
- CETP (cholesteryl ester transfer protein)
- LPA (lipoprotein(a))
- APP (amyloid beta precursor protein)
- PLTP (phospholipid transfer protein)
- APOB (apolipoprotein B)
- BIN1 (bridging integrator 1)
- APOM (apolipoprotein M)
- APOA2 (apolipoprotein A2)
- APOC1 (apolipoprotein C1)
- CLU (clusterin)
- PLA2G7 (phospholipase A2 group VII)
- PON1 (paraoxonase 1)
- APOL1 (apolipoprotein L1)
- APOA5 (apolipoprotein A5)
- LCAT (lecithin-cholesterol acyltransferase)
- APOA4 (apolipoprotein A4)
- APOC4 (apolipoprotein C4)
- APOE (apolipoprotein E)
- APOC2 (apolipoprotein C2)
